Organism: Mus musculus
Source: miEAA, miRTarBase mature

microRNAs (1):
mmu-miR-296-5p

microRNA set: Tmed9
